Organism: Homo sapiens
Source: Enrichr library UK Biobank GWAS v1
Set type: genes mapped to variants associated with a trait
Resource: https://www.ukbiobank.ac.uk/tag/gwas/

Genes (15):
CCN2, CLDN23, COL11A1, COL27A1, DNAH2, DZIP1, EIF5A2, FAT1, FILIP1, GATA4, KLHL25, SLBP, SLC30A10, TGFA, XKR6

Set: Arthrosis M13 ARTHROSIS
